Organism: Homo sapiens
Source: DISEASES (Jensen lab), knowledge channel; confidence from 1 to 5

Genes annotated directly (1):
- FKTN (fukutin): confidence 5, MedlinePlus

Term: Fukuyama congenital muscular dystrophy
A congenital muscular dystrophy-dystroglycanopathy type A that is characterized by muscle weakness, failure to thrive, severe intellectual and developmental disability, impaired vision and cardiac abnormalities and has material basis in mutation in the FKTN gene that produces the fukutin protein.
Identifier: DOID:0050559
Synonyms: FCMD; Fukuyama CMD; Fukuyama muscular dystrophy; Fukuyama Syndrome; Fukuyama type cerebromuscular dystrophy; Fukuyama type congenital muscular dystrophy
Parent terms: is a congenital muscular dystrophy-dystroglycanopathy type A
